# F lineage variant

Organism: Caenorhabditis elegans
Source: WormBase phenotype annotations

The descendants of the F cell (which divides only in the males) exhibit altered developmental programs compared to their counterparts in control animals.

Genes whose perturbation gives this phenotype (3):
- egl-38 (Paired box protein 5 homolog): (allele) WBPaper00002924
- lin-49 (Protein lin-49): (allele) WB:WBVar00248947
- mab-9 (T-box protein 12): (allele) WB:WBVar00143856

Identifier: WBPhenotype:0000835
Parent terms: is a male specific lineage variant
